Organism: Caenorhabditis elegans
Source: Alliance of Genome Resources curated wild-type expression

Genes expressed here (3):
- hlh-1 (Myoblast determination protein 1 homolog): (Nematoda Life Stage, immunohistochemistry) PMID:2175254; (Nematoda Life Stage, in situ reporter) PMID:18587405
- hlh-2 (Helix-loop-helix protein hlh-2): (Nematoda Life Stage, immunohistochemistry) PMID:9187144
- pal-1 (Homeobox protein pal-1): (Nematoda Life Stage, immunohistochemistry) PMID:11133155

Structure: Capa
embryonic cell
Identifier: WBbt:0006444
Parent terms: is a embryonic cell
